# SREBF1 (sterol regulatory element binding transcription factor 1)

Organism: Homo sapiens
Source: ChEA3 tissue library, colon
Content: genes co-expressed with the factor in samples of this tissue

Co-expressed genes (300):
KIFC2, DVL1, ABCA2, HMG20B, LMTK3, RHPN1, POLRMT, SCRIB, INTS1, MVD, FZR1, TRAF7, SLC22A31, PCYT2, BAIAP3, RHBDL1, RNF123, HES4, SLC16A8, ARHGAP39, H1-0, ANAPC2, BAG6, MROH6, BRAT1,
ISYNA1, ANO8, HGS, SBF1, EDC4, KCNH3, ANKRD24, CPSF1, AP3D1, ADGRL1, PLEKHH3, HSF1, ARHGEF19, TM7SF2, XAB2, SLC25A1, SLC52A2, TCF25, RFNG, DVL2, FASN, MIB2, MFSD12, GAA, ITGB4,
PI4KA, INTS11, TMEM259, ZNF598, GIT1, TBCD, ACAP3, VWA5B2, EVPL, LARGE2, CGB7, GRIN2D, WHRN, FBRSL1, SARS2, PNPLA6, TAOK2, VARS1, FBXL16, POLG, CDC37, BAIAP2, ADGRB1, ARVCF, ZDHHC8,
FAAP100, EVI5L, NELFA, PTH2, PLEKHG5, POR, ERCC2, ARFGAP1, SKIC2, NELFB, PHRF1, BOP1, ICAM5, OTX1, LRSAM1, UNC45A, CEP131, C1orf159, SPDYC, PPL, PRKCSH, LONP1, NPHP4, GOLGA2P7, AP2A1,
TSEN54, AARS1, PCNX3, CHTF18, LHB, SYMPK, OGFOD3, PNKP, GTPBP3, NCLN, GYS1, ATG4B, TSPAN17, MSLNL, HIP1R, CSNK1G2, KLF16, TMEM59L, PAQR6, PTOV1, BTBD2, PRRC2A, DYNLL2, FOXC1, ASIC3,
CTB-50L17.10, GCAT, FGFRL1, PPM1J, CLUH, LMNA, CDC42EP1, TRIM11, SELENOO, NOC2L, FGFR4, MAPK15, DUS1L, PIDD1, MKNK2, RP11-88I21.1, NACC1, LSS, TRAF4, LRRC20, LAMA5, MLF2, GBF1, APEH, ECI1,
GPS1, CDC34, EME2, PSMD3, AGRN, SCYL1, DNAAF3, MTA1, REXO1, FBXL6, SNAPC4, CPNE7, LRRC14, MLXIPL, CD164L2, MEN1, ADAMTS13, HDAC3, UPF1, PACS2, C2CD4C, MEGF6, NKX2-8, TEDC1, CDH3,
STK11, ATG2A, TKT, LRTM2, BBC3, PLD2, SLC39A3, MOGS, ERF, WDR6, TAF1C, RTN4RL2, EPOR, ATP13A1, MRPL38, HAGHL, RNF208, SYT7, MAN1B1, USP19, RNF40, DRC4, GABRD, TBL3, ACD,
MVB12A, TNNI3, SREBF2, STX10, RING1, UBE2O, STRN4, HTR6, TOP3B, PPP1R26, KREMEN2, TTLL12, P2RY11, TNFRSF10B, CYTH2, PABPC1L, CHPF, PTBP1, KLK8, FLYWCH1, SSBP4, PPP6R1, PTDSS2, GTF3C1, RTBDN,
RUVBL2, PTGES2, KHSRP, GDPD5, ACTR5, SYNGR3, GPX4, TOP1MT, WRAP73, PIM3, TRIM28, ATAD3A, MAP2K7, PUF60, ESPN, SOX4, NCKIPSD, GGT7, ID1, PLEKHN1, FARSA, RPL8, KLHL17, DCAF15, DMKN,
EIF4A3, GPAA1, SLC38A10, TUBB4A, RTKN, SF1, PIGQ, MMS19, THOP1, AMDHD2, DBNDD1, NUBP2, LTBP3, PYCR1, PPP1R37, CATSPERQ, PPFIA3, NAPRT, SLC16A3, HPCAL4, SESN2, DDX54, MAP1S, HMGXB3, SLC4A11,
NXPH4, NOC4L, ARHGAP40, SACK1H, STK32C, PI4KAP2, NSUN5, UCN, PKD1, CRLF1, PPP6R2, SLC4A2, LRFN4, ASPDH, FOXK2, ELOVL3, KATNB1, SLC29A2, TCF3, METRN, STK25, ATP2A1, TUBB4B, MUM1, RAVER1
